RPMI8226 HAEMATOPOIETIC AND LYMPHOID TISSUE
Homo sapiens, Enrichr library Cancer Cell Line Encyclopedia

Set type: genes highly expressed in a cancer cell line relative to other lines
Resource: https://portals.broadinstitute.org/ccle/home

Genes (208):
ABHD1, ABHD3, ABRA, ACOXL, ACTL8, ADAM23, ADAMTS17, ADAP2, ADTRP, ANKRD36BP2, ARID5A, ARRDC1-AS1, ASXL3, BCL2L11, BLK, BSND, BTN3A1, C3AR1, CALCRL, CALHM6, CARNS1, CCDC112, CCDC39, CCR1, CCR2,
CD28, CD300A, CD8B, CDNF, CHRM3, CLEC4G, CLEC7A, CLIC2, CNMD, CNTNAP4, CR2, CRYBB1, CSF2RB, CX3CR1, CXCL10, CXCL12, CXCL9, CYBB, CYSLTR1, DDX53, DENND4A, DENND6B, DERL3, DNAJC4, DOK6,
DUSP22, EDA, EGFEM1P, ENO1-AS1, ENO3, EWSAT1, EXOC3L4, FAM20A, FAM3B, FAM86C1P, FCER2, FGD5, FOXP2, FRMD3, GGTLC1, GPD1, GPRIN3, GRIA4, GUSBP11, HAVCR2, IGKC, IGKV1D-8, IGLL3P, IGLV2-14, IGSF10,
INPP4A, ITGB7, JCHAIN, JSRP1, KISS1R, KLF15, KRT40, KRT83, KRT86, KRTAP3-2, LAIR2, LCN10, LCT, LEFTY2, LHFPL1, LILRA2, LIME1, LINC00052, LINC00471, LINC00588, LOC100128909, LOC100130855, LOC100270679, LOC100287216, LOC100287598,
LOC100498859, LOC100505644, LOC100505664, LOC100505666, LOC100505797, LOC100506083, LOC100506388, LOC100506485, LOC100506681, LOC100506802, LOC100507009, LOC200772, LOC201617, LOC285972, LOC646214, LOC646627, LOC646762, LOC729178, LOC91948, LRRN2, LSP1, LTF, LY6G5C, MAF, MAL,
METTL27, MGC14436, MINDY1, MIR4500HG, MORC1, MYL1, MYLK2, MYO5A, MYO7A, MZB1, NADK, NDUFC1, NETO1, NGB, NKD2, NLRP11, NLRP5, NLRP7, NPW, NTF3, NXF3, NXPE4, PADI4, PAGE1, PCP4,
PDIA2, PEX5L, PIM2, PLA2G15, PLCL1, PLD4, PRAMEF11, PREB, PRSS1, PRSS3P2, PVALB, RASA3, RASAL1, RASSF4, RERGL, RLN3, RNASE6, RNF180, RSPO2, RTN4RL2, S100Z, SARDH, SHISAL2A, SIGLEC7, SIGLEC9,
SLC16A10, SLC35F4, SLC37A4, SLC7A4, SLC9A9, SLCO1B1, SNAI3, SNCAIP, ST6GAL2, SYNDIG1, TCN2, TENT5C, TEX14, TEX9, THEMIS, TLR9, TMEM132E, TMEM255B, TMEM258, TMEM61, TMEM63A, TNFRSF13B, TNFRSF17, TNFRSF18, UNC13C,
UNC93B1, UTF1, VIPR2, WHRN, ZNF479, ZNF675, ZNF852, ZP1
